OMIM Gene-Disease Associations
Organism: Homo sapiens
Source: Harmonizome
Disease- or phenotype-causing gene mutations for heritable human diseases or phenotypes curated from biomedical publications

HPS4 (hermansky-pudlak syndrome 4)
NRL (retinal degeneration, autosomal recessive, clumped pigment type)
CRYBA2 (?cataract 42)
ELOVL4 (ichthyosis, spastic quadriplegia, and mental retardation)
CD36 ({malaria, cerebral, reduced risk of})
TIMM8A (deafness, x-linked 1, progressive)
HSD3B7 (bile acid synthesis defect, congenital, 1)
TUBG1 (cortical dysplasia, complex, with other brain malformations 4)
HRAS, NRAS (schimmelpenning-feuerstein-mims syndrome, somatic mosaic)
GRXCR2 (?deafness, autosomal recessive 101)
AKR1D1 (bile acid synthesis defect, congenital, 2)
HUWE1 (mental retardation, x-linked syndromic, turner type)
EXOSC8 (pontocerebellar hypoplasia, type 1c)
FGQTL6 ([plasma glucose, 2-hour, qtl 1])
COQ2 (coenzyme q10 deficiency, primary, 1)
KRT1, KRT10 (ichthyosis, cyclic, with epidermolytic hyperkeratosis)
CEL (maturity-onset diabetes of the young, type viii)
CELIAC8 ({celiac disease, susceptibility to, 8})
AP4S1 (spastic paraplegia 52, autosomal recessive)
SLC19A3 (thiamine metabolism dysfunction syndrome 2 (biotin- or thiamine-responsive encephalopathy type 2))
H19 (wilms tumor 2)
C4A ([blood group, rodgers])
SQTL2 ({smoking as a quantitative trait locus 2})
MEN1 (multiple endocrine neoplasia 1)
DEPDC5 (epilepsy, familial focal, with variable foci)
PPARA ({hyperapobetalipoproteinemia, susceptibility to})
FCGR1A ([igg receptor i, phagocytic, familial deficiency of])
STAT1 (immunodeficiency 31a, mycobacteriosis, autosomal dominant)
IKBKG (ectodermal, dysplasia, anhidrotic, lymphedema and immunodeficiency)
GLC3C (glaucoma 3, primary congenital, c)
